Disease: ehrlichiosis chafeensis (diagnosis)
Species: Homo sapiens
Database: DisGeNET, all sources
UMLS: C1282983
Class: Disease or Syndrome

Score below 0.1, mostly text-mined (8):
- DNASE1L1 (deoxyribonuclease 1 like 1)
- HSPD1 (heat shock protein family D (Hsp60) member 1)
- MAP2 (microtubule associated protein 2)
- MMP12 (matrix metallopeptidase 12)
- MYD88 (MYD88 innate immune signal transduction adaptor)
- OMP (olfactory marker protein)
- RGR (retinal G protein coupled receptor)
- FAM161A (FAM161 centrosomal protein A)
